Organism: Homo sapiens
Source: Harmonizome dataset ENCODE Transcription Factor Binding Site Profiles
Set type: transcription factor binding site profile
Association: gene-transcription factor binding site profile associations by binding of transcription factor near transcription start site of gene in cell line
Measurement: transcription factor DNA-binding by ChIP-seq

Genes (2161):
MBLAC1, CYBC1, HIKESHI, MICAL1, GOLGA6B, MDM2, GRAMD2B, COPS7B, IFNAR2, HNRNPA1L2, LOC728175, MIR4708, NKAPD1, GLT8D1, HS6ST1, OCIAD1, GALM, KIAA1586, EIF4ENIF1, CCDC146, NSUN3, AAGAB, DNM2, LOC100132356, PIK3CA,
MIR196A1, ARL1, MATR3, PHTF1, B2M, NOL12, ELK4, CLCN2, H2BC8, MIR320C1, HDAC2, APOC2, MYOF, HNRNPA0, EMP3, PKD1, CD209, EMC4, KLKP1, ACSL1, MMACHC, NUP153, HERPUD1, PARP15, EPC1,
MTRF1, POLR3D, GAR1, MIA-RAB4B, GOLGA6A, MIR1538, EIF1AD, C8orf44, FANCF, NFAT5, H3-3B, EPHB2, CTSZ, MIR3689F, EIF3E, FBXW11, MAF1, FAM66B, CORIN, MIR7-3, HMGA1, INTS2, EPB41L4A-AS1, DARS1, ARIH2,
ECHDC1, MYB, BZW2, HPS5, DDX51, ARTN, ABCD2, ASH1L, MX2, CFAP20, INTS12, BLOC1S5, H4C12, CCDC144A, BRF2, IL6ST, HEXA, CEP44, LINC00324, OASL, PFN1P2, GRAP, GPN3, H4C15, KLF12,
CDK20, CAMK2D, HSPA7, EIF5B, FSD1L, MIR3689B, CFLAR, METTL2B, C3orf18, MIR3913-2, MEF2A, MTRNR2L8, DDX19A, AQP7, GIN1, ADD3, MIR4757, EIF4A3, NSRP1, H2BC13, PARK7, GADD45B, ADK, FAM111B, NAT10,
GUSBP11, MAN1A1, NDUFC2-KCTD14, ORAI3, NQO2, JAZF1-AS1, MZF1, CSTF2T, ACP2, AQP3, FAM114A2, LMNB1, C12orf57, POM121L8P, DDX20, DPY19L4, EEA1, PLS1, NETO2, MIR663A, CDK5RAP1, AAAS, CPNE3, IFT46, MCM6,
CLEC7A, OR51E2, LOC100240735, NRDC, MIR1260B, ATG3, POLR2J2, OTUD4, PIGG, FANCG, MOB3A, BRI3BP, KMT2A, OCLN, CD37, MIR92B, CTNNA1, H4C9, H4C3, MRPL16, H1-4, MIR4734, MIR3689D2, OR2T35, KAT5,
MIR3913-1, FAM90A1, BKGD, BNIP1, CCT6A, NCOR1, MIR3613, H2BC11, H2AC25, LOC100093631, MRPS34, ARHGDIB, CNOT1, COASY, IVL, DDX11, AP3M1, NME1, LOC100507346, HNRNPK, AKIRIN2, LOC100130992, FNIP1, MSRB1, DPP4,
AICDA, DGUOK, CLDND1, ARID5A, CAB39L, BDP1, MIR7-2, FBXL15, AGK, FTL, CDK11A, MZB1, LINC01011, CD300A, HSPE1, IFT74, LOC100132077, LRRCC1, ALKBH8, PILRB, LOC339807, LILRB4, MIR3180-3, NOP14-AS1, DNAJC16,
LRRC3C, HIRA, APOL1, LOC100133920, LOC100128682, LOC439994, DCAF8, DUSP5, LOC100506801, MIR3180-1, GUSB, MFSD8, ANKRD20A4P, KDSR, ATP10D, ZNG1B, MIR4435-1, NR1H3, FOXD4L1, OPA3, ADAT3, CLEC17A, LOC283922, MRPL3, PDCD7,
EGLN2, BOLA2, WASHC5, EPCIP-AS1, KIAA0319L, PDE7A, LRR1, ANP32E, HADHB, LRRC36, SELENOH, MIR3180-5, NAPA, BACC1, NACA, MIR3675, PDCD6IP, FUNDC2, GUSBP1, NCAPG, ATP5MC2, NABP1, ABT1, CDC42SE1, FCRL4,
FLJ43681, MIR4530, C10orf88, GNGT2, NUFIP2, NMNAT1, IL7R, GBA1, CCR1, BORCS8, LAMC1, GRPEL2, LOC100506804, FCGR2C, MDN1, LOC643770, LSM11, POLE4, LOC644656, AP4B1, NLE1, CYP1B1-AS1, DEGS1, DR1, ATG12,
DAP3, DNPEP, PIGL, ABHD17B, MCM3, H2AC19, CD2BP2, LSR, BCL2A1, PLD4, H4C16, NUDT17, MARCHF6, MIR638, PITPNM1, NIPA2, FAM220A, NACC1, FLJ36000, NOTCH2, LINC00339, ATF7IP2, LEKR1, RUMY2, NVL,
MTMR9, MIR4493, ASAP1, PDE4A, CHMP4A, MBTD1, NOP16, PARP10, ERI2, NDUFAF1, NOTCH1, ATXN2L, NUP35, AURKAIP1, CTRB1, NUFIP1, GM2A, PMS2P1, MFAP3, CFAP418, PGAP1, CCL4, AP1G1, FCHSD2, PCIF1,
MIR4270, CYSTM1, HSD11B1L, CLK1, CUEDC1, C19orf73, PIK3R6, LOC100133315, ARL5B, BTN3A2, FAM151B, B3GAT3, CDKAL1, ANKRD20A2P, H2BC6, MIR3155A, DELE1, COMMD2, H2BC9, DIAPH1, CCZ1B, ARSB, FMC1, APOBEC3F, DPP3,
CBX6, MIR155HG, LOC63930, MAP1LC3C, HMGCS1, CTDSPL2, ISX, MIR1184-1, PIK3R4, GPALPP1, OAS1, DPH3, LIPT1, FAM86FP, HAGH, ALKBH5, CCT2, ADAMTSL2, PGM5P2, CHRAC1, MRPL19, ABI3, IL3RA, MSGN1, GTPBP4,
GGPS1, MIR30E, GABPB1-IT1, JMJD4, HMGB1, DENND5A, MTFP1, DNAJC25, GALC, KANSL3, NBN, CGGBP1, PDXDC1, DENR, BRK1, SLC67A2, CYB5D1, MYCBP2, BRWD1, PDE6D, AP4M1, LCP1, CCDC59, MIR3975, MIR4516,
MIR3529, MAML1, PKM, MRPL44, CENPL, FLJ42627, NAA38, LOH12CR2, BAZ1A, KIF18B, TRMO, MIR4767, CFAP68, NOTCH2NLA, PEX13, CCR9, COQ4, KBTBD3, PARP8, DDX3X, H2BP1, MIR4435-2, NCOA7, PNRC2, FNTA,
MED27, EXD1, ENKUR, HELQ, CES1, FBRS, PLAA, POM121C, FBXO4, ATP13A1, IL10RA, NKIRAS1, DFFA, IRF5, ANKRD26, NR1H2, HSPA4, PEX3, GH1, GPX4, AMT, NDUFS5, PET117, NSA2, GAPVD1,
DCP1A, ARHGAP22, NBPF7P, MGAT2, ETFDH, ADAM28, EIF2AK4, CCNI, PGLS, H2AB3, CMC2, LOC284648, HIRIP3, CD200R1, ATP9B, MAGEF1, DYNC2LI1, FCGR2B, HERC2, LOC389765, CAGE1, NDUFAF6, DCAF6, NCF4, CTNNB1,
GGTLC2, HEXIM1, MIR3143, LINC03042, LOC150776, EXOSC3, C11orf58, LINC00115, EVL, ANKRD20A3P, MTERF4, KPNB1, CD8A, MEIS2, NUCKS1, EEF2KMT, DDTL, LOC728752, BANK1, NPIPB3, HEATR5A, ILF2, GDAP1, POLD4, MTMR14,
LRRK2, MORC3, PNPT1, COPS2, ERV3-1, OR4F16, DDX41, POLR3E, LGALS9B, C19orf48P, HNRNPA2B1, FTH1P3, PGGT1B, ACTA2, MIR760, MIR3662, H2AC13, DDIAS, MIR4727, PHB2, ALKBH2, NDUFAF5, IL4, ABCA3, KDM3A,
NPAT, PIK3AP1, CDRT15P3, ENDOV, CAPS2, DDX55, MRPL54, CCND3, OXCT2, MRPS18C, NBPF11, MRPL45P2, NAMPT, NUDT8, DCP1B, ABCB4, SLC71A3P, GEMIN5, MYL6, DAPK2, DCTN5, NLRP1, MRPL12, COPS4, CEP290,
HLA-DRB5, DMAP1, CCAR2, MIR766, NDUFAF7, ANKRD17, PCID2, CTNNAL1, ILF3, NIBAN1, DTWD1, PAXIP1, LOXL3, EEF2, LOC100630923, CHD2, CDK13, H3C10, CT45A2, LOC100288069, GABPA, ABHD18, FBXL8, GOLGA3, PDCD1,
DNAJB4, HELLS, GTF2F1, C9orf85, NDUFB3, ACAD11, LINC02389, GORAB, BEND3, DUSP12, GFM1, ATP2C1, IRF7, PFAS, DNM1L, NDFIP1, GGA3, NDUFAF2, LOC100287944, MIR181A2HG, NFE2L1, SNHG29, GPHRA, PKIG, ATAD3A,
NME3, LINC01590, FGD6, CDCA3, CDK17, RUSF1, PLA2G10, ITGB8, CLPX, MIR142, IL12A, POM121, POGLUT3, TSLIG3C, SPRING1, HDHD2, ELK3, CYP4F11, LOC100506083, IPCEF1, BORCS5, HDAC1, H1-9P, KIF20B, NBPF9,
CCL4L1, C1orf74, AFG1L, LAMTOR5, PLEKHM1P1, MIR1184-3, MAP1LC3B2, MGAT5, CZIB, EIF3K, PCNA-AS1, MALAT1, ANKRD36B, LOC285074, EIF4A2, MSTO2P, DCAF7, C11orf24, NFKBIA, CCL3L3, MIR3184, CARF, AMZ2P1, ARMC8, POLR2J3,
LSP1, ERCC8, CRYZ, EVC, PEAK3, HIVEP1, COPG1, JKAMP, KLHL12, NEURL4, DDX59, PMS2P4, NDUFA12, NCBP2, FSIP1, CCDC74B, MNDA, NSUN5, DISC1, GTF2H2C, HNRNPUL2-BSCL2, DANCR, AP5S1, HACD2, POLR2J,
NFYB, MAVS, ACOT8, AKR1B15, CCR10, LOC100288778, ERAP1, ARL6IP6, LY9, NR2C1, MT2A, PDCD1LG2, KIAA0586, MIR4737, LOC728743, PMS2P2, BCL2, MTF2, BTG1, CCL22, CDK1, DHFR2, OR2T27, NDUFC2, HEATR1,
H3C15, CYB5R4, NIBAN3, CAP1, CLCN1, HNRNPUL2, ICE1, MED23, NOD2, LOC100132891, OR4F21, FAH, NUDT5, TMEM267, FAIM, PDE12, IL23R, GPR108, COPS8, COX6C, CXXC1, OR2L13, FBXO8, BLOC1S5-TXNDC5, GLDC,
GUSBP2, ZNG1C, PDCD6, DLGAP5, LYRM4, GTPBP10, GTF3A, MRPS17, CLDN1, C2orf78, FXYD7, FRA10AC1, SGF29, ASB2, DNAJC25-GNG10, GPR88, GBP6, D2HGDH, LOC286359, ATF5, METTL1, CMPK2, BOLA2B, ARIH2OS, MSTO1,
CRKL, GRK3, CHAMP1, MLLT11, HMMR, POLK, COMMD8, MUC13, AMZ2, CYBA, CCDC144BP, LINC00235, CARD16, NARS1, MIR632, MOB4, LOC100506178, DDX11L2, ABCB7, GPATCH4, ADGRG5, GPHRB, IL4I1, APOBEC3B, NFKBIZ,
MYC, ITPR1, EBAG9, PAK1, CEBPZ, DUSP22, GTF2H1, LINC00526, MIR21, NSL1, PLSCR1, GADD45A, KDM5C, IRF9, CYB5R2, FAM234A, H2AC11, MBD2, PDXK, MDS2, POC5, DPY30, ACBD6, DIMT1, FCAMR,
EHBP1L1, LOC283710, CEP57, DGLUCY, DARS2, EGR1, NDUFAF3, ARL6IP5, BHLHE40, CD48, ITGB3BP, GCDH, CENPS-CORT, FBXO36, NAPSB, GRK2, IPPK, H1-3, MRPL20, PIGB, CHD1L, POLR2H, KRTCAP2, DENND4A, CFLAR-AS1,
CAMKMT, MIR647, CYREN, DNAJC14, DUX4L4, PALM2AKAP2, BANF1, C19orf53, CD27, ITPK1-AS1, ASPHD2, KLHDC9, EEF1B2, EIF2B3, MAPK1, NOSIP, CUTA, MIR4322, LOC344967, H4C13, PEX39, DXO, MLXIP, MAPKBP1, ARFIP1,
LOC100134868, MEIG1, OAS3, SMIM26, DNPH1, ASAH2B, METTL2A, LOC286367, LDAH, ZNG1A, ALDH6A1, PIGX, MARS1, BRCA2, LONP1, PHF11, MIR340, EEF1AKMT3, NUDT15, CEP120, GOLGA6C, CDON, ADAM19, NCF1, CASTOR3P,
JMJD8, GFM2, ESF1, CBFA2T3, ADNP, DDX19B, LAT2, WASHC2C, APBA1, DDX11L10, CFAP20DC, MCFD2, FAM86C1P, PLAAT2, SLC71A2, MIR3648-1, IRAG2, HSD17B7, ANKRD20A11P, AP3S2, ANO8, ACBD5, CLN5, NEK8, LINGO1,
JAK2, NBPF15, FAM133B, NRROS, H4C11, NKTR, ABCA11P, MIR1286, RBIS, CCL15, ISG20L2, MACC1, NEDD8, ITGB1, H2AC6, OMA1, GPR55, MIR4439, MAP3K1, IKZF3, MIR4801, ESR1, ASB16-AS1, AHCY, FBXO5,
EIF2D, GRAPL, NSUN5P2, KBTBD7, EXOSC9, BAZ2A, ARFRP1, GMEB2, NCR2, LOC100190986, LOC100289361, MIR153-1, NOL8, H3C7, NDUFA13, LILRB1, OGFOD2, POLR1B, H2BC12, DISP1, ADAM8, CAMSAP1, ATF6, LCE3E, CENPU,
BIRC3, CTNND1, ATP1A1-AS1, LRP6, H2AX, COPS7A, ORMDL2, DTX2, MSC, AFF3, INKA2, PALB2, NUP54, MS4A1, APOBEC3G, CHAF1A, BCL11A, CEP68, MTIF2, IFI35, MIR3175, AGTPBP1, H3C11, CCDC74A, HSP90B1,
CASP10, COMMD3-BMI1, ARPC5L, EGFEM1P, KDM5A, ARHGAP1, HYAL2, FRG1BP, MIR3202-1, NR4A3, CD79A, MANBAL, JMY, LYPLAL1, GKAP1, FMR1, KCTD9, C10orf95, OR2T2, CORO1C, ATAD5, LOC149950, MRPL1, OR4F3, C1D,
DNAJC2, HSPH1, MRPL15, NAB2, FSD2, ACSM5, FAM216A, LRSAM1, H2BC21, MINK1, DCAKD, HSBP1L1, BRIX1, ATP5MC1, OGT, FCRLA, DOC2GP, AMN1, FLI1, KCTD5, MIR128-1, ERP29, EFR3A, FBXL19, INO80B,
CCT4, NOMO1, ARMC5, MIR548Z, BCL2L1, PEX12, LRRC37A3, H2BC17, FFAR1, JOSD1, LOC613037, HERC6, MIR3155B, KLF7, GPR15LG, HECTD1, ASB13, P2RY8, CPO, CFHR4, HUS1, PAFAH2, MAP2K1, GTF2H2C_2, NDUFAB1,
MPHOSPH9, ARSG, MYH9, HILPDA, LIME1, ISG20, MED15, HACD4, BLK, NDUFV1, PIK3R1, IVNS1ABP, GORASP1, MIR3660, KMT2E, CCL3L1, ABCA17P, ANKRD11, LY86, CPSF4, DNAJB12, H2BC20P, MAGOHB, ERLIN2, CLN3,
ARPC3, MUC17, CDK16, ARID4B, H2BC18, FGD2, OXNAD1, NCK1, ARB2BP, NFE2L2, ANG, NUDT9, PHLPP1, METTL26, MIR18A, EIF3F, ARHGAP15, CCDC13, CHCHD2, HSPA6, TENT4B, NFKB1, NSMCE3, CDV3, CXCR3,
SLC33A2, ITPKC, JMJD6, ALG10B, KCTD10, LOC100128573, PCM1, SLF1, HSDL2, C2CD2, MAX, INO80, GTF2IRD2B, GPBP1, MIR1324, AGPAT2, CALM1, ANAPC13, CA5BP1, PHC3, MDP1, LY75, CDCA2, FBXO28, HACL2,
MOCS3, GUK1, CENPP, CT45A5, NDUFS1, CD68, FOXJ3, MIS18BP1, LAMP1, MIR4513, BRMS1L, LINC00426, IL27RA, EIF3CL, BORCS8-MEF2B, RUMY4, EIF3M, HCG11, HACL1, PEA15, PDE8A, MARCKS, MIR4519, MIR1204, ANAPC10,
ABCA15P, NBPF10, LOC441242, FRG1, EPC2, NSFL1C, LINC00652, FBXW2, MIR4638, MIR17, MIR4659A, HERC2P7, ADPRH, METTL21A, N4BP2L2, ATR, FAHD2B, BAK1, ITFG2, H3C12, FANCD2, LMBRD2, MEOX1, MBTPS2, FUS,
IQGAP2, CAMTA2, CARD19, CDC42EP3, NADK, HERC1, GEM, MIR4461, NUDCD2, BSCL2, FHIP1A, CKAP2, H2AB1, PNISR, GOLM2, C2CD5, F8A3, AIM2, MRPS23, ADGRE5, GOLGA6L1, H2AC17, ADAT2, AP1S3, RUMY1,
DDX23, APEH, DTX3L, DPM1, BCCIP, CCR7, MICOS13, PGBD2, HNRNPF, MRPL21, ALOXE3, BPTF, NUP62, MIR4674, PCNA, HSPA13, C1orf54, GOLIM4, CAPNS1, GSK3B, FIGNL1, DDX18, KNL1, NUP88, HNRNPD,
DRG1, LINC00240, FGF7P6, LOC220729, KLHL6, BOD1, MAT2A, NCF1C, PDLIM2, METTL9, NT5C2, NAIP, ICAM1, FBXL9P, TASL, EFCAB7, IDS, EXOC3L4, CHRNA6, IGHMBP2, MTRNR2L2, FGF7P3, ATPAF2, LOC100130451, LRP10,
FAM27C, KIF3B, ATF3, MIR4485, HCFC2, CT45A3, FZR1, APOM, DDR2, FAM86C2P, LOC100131564, ALDH18A1, DUSP2, FAM110A, GUSBP4, EIF5A, OR2T1, CCDC102A, GTSE1-DT, FOXA3, CCNL1, GIPR, PCDHGA11, FYCO1, BTD,
LAMTOR4, C15orf40, BANP, ARL8B, ARIH1, HERC2P3, POLR3K, CNPY2, LUC7L2, FAM225B, BTN2A3P, APH1A, CCDC174, EMSY, KLHL8, CTAGE6, BMS1P1, MST1, KCNN4, CCT3, FAM27B, PIGC, FAHD1, DCAF16, NEAT1,
NCDN, METTL23, FARS2, FBXO15, CNPY3, COX8A, MIR3652, IARS1, H4C2, MRFAP1, CREB3, MPHOSPH10, PDPK1, LOC100133286, ADSL, MIR191, MAPK14, MTG2, NDUFB10, GORASP2, ATG16L2, CCDC47, KSR1, STEEP1, LGALS9,
HEMK1, ARHGAP11B, B3GNT1, PMVK, AMMECR1L, ALG5, KLF9, EARS2, ARHGAP30, MIR3191, KGD4, NEMF, H2AB2, DCAF5, AEN, KBTBD6, EIF4E2, ATP5PF, PILRA, MIR3689E, IFNA13, MYLK-AS1, CASP9, ARF6, ACSS1,
ING2, NOL11, ANKRD24, KDM1A, CMTM3, CMSS1, AKAP13, ACOX3, INTS4, PARG, CYP51A1, ANKRD20A5P, HNRNPUL1, PIGO, PHAX, IGFLR1, FTO, CASTOR2, MIR3945, GALK2, CYP2R1, MCEE, ERI1, LRRC34, HCST,
ATAD2B, INO80B-WBP1, CALM2, CD226, MIR4526, CDKL3, GOT2, EXOC2, DDX60, ERH, CCDC88A, C8orf44-SGK3, HOOK2, FAM86HP, LOC400958, ATXN2, MYO16, CCNC, LOC100289495, DCP2, LOC100499489, NEDD9, MIR320A, CIITA, LRRFIP2,
COMMD1, CYP20A1, ATG101, MARCHF7, DDA1, MAP3K8, CEP95, MRPL40, LRRC43, MAP4K1, GTF2B, MIR4278, DOP1A, MIR3180-4, CT45A1, GNAI1, GSTCD, ANO6, KLHL20, POLG, ERVK13-1, MIR4449, GPN1, PMAIP1, BEND6,
AQP7P3, MCM7, LOC642929, EEF1A1, HINT3, RAB5IF, EHD1, HADHA, BCAT1, NME2, IDE, METAP2, NUS1, MIR4521, GINS3, KCNQ5, CUL4A, ENOSF1, DALRD3, TSLIG3B, EXOSC8, LY75-CD302, PCBP2, LOC100505912, ISY1,
PHF14, MED22, MYNN, AASDHPPT, MEPCE, CTU1, APEX1, GMPR2, LOC100129083, GATB, H2BC4, NUF2, LOC100132352, CENATAC, CASK, H2AC8, MIR548C, CD5, PJA2, CASP6, ANKRD36, APOBR, MGRN1, POM121L9P, KRTAP21-3,
LOC81691, KBTBD4, KLLN, MTMR4, CARD8-AS1, PIK3CD-AS1, MIR3689A, FAM53C, EIF2AK3, CTAG1B, G0S2, LOC642361, FEM1B, NCF1B, LRRC59, ACTR1B, H2BC5, DBF4B, CCDC9, P4HTM, BMS1P4, F8A1, KNTC1, HBP1, FAM86B2,
LGALS17A, KHDC4, PGBD4, MRPL30, APOBEC3C, CCDC121, APOC4-APOC2, MED4, H2BC15, H4C8, CARD8, CMC1, GPATCH8, ABCB8, PIAS1, CCR5, MTFR2, DDX27, LOC642846, PFDN5, CCDC77, PCCA, PIK3R3, CCNH, LGALS9C,
LOC100288842, ITGB2, H3C13, WASHC2A, POLR2M, PLEKHG2, ALCAM, LOC100289230, IER3, NEK1, BUB1, ATF4, CBLL1, IFITM1, BMP2K, FBXO3, MGC72080, LOC100132741, PMCH, MIR4522, RHEX, ERCC6L2-AS1, CATSPER2, POLI, CDK19,
APBB3, FAM185A, DHRS4L2, KIF13A, NFYC, COMMD4, MNAT1, DNAH7, ERMARD, APBA3, LOC154761, BMS1, JPX, ANKRD13C, GTPBP3, DRG2, MLEC, P4HB, PNO1, MTRNR2L6, NOP2, FCER2, GARS1, LSM14A, CIDECP1,
MRPS31, SPMIP4, CDK12, FSTL3, GCSAM, BEND4, ESYT1, NDUFS3, CLUH, DCLRE1C, ANAPC1, DCLRE1B, LOC391322, CALCOCO2, H2BC26, LOC100133091, ITPR2, NHLRC2, CD53, HSCB, DHX40, H3C8, ASXL1, CCDC97, MIR423,
NECAP2, MAST3, KCTD19, CEACAM3, PAXBP1, MTOR, MRPL42, H2AC12, GNB2, MITD1, MIR3180-2, FOXD4L6, EIF2S3, IFIH1, CASTOR1, CA13, GABPB2, C21orf91, AGPAT5, GBP4, NMT1, ZNG1E, B3GALNT2, PDCD2, MZT2B,
GOLGA6L6, ESYT2, MTTP, HMGCL, PMS2P3, C3orf38, ATP8A1, FASTKD5, MS4A7, LASP1, ZNG1F, EXOSC6, PMM2, MED20, CDC73, ARHGEF2, CENPN, JUN, ARID3B, FLACC1, CCDC157, IFITM3, BIRC6, KRTAP4-2, MAZ,
MRPS7, BLVRA, AZI2, HSP90AB1, PMFBP1, GAS5, C8orf33, CASP8, LOC728613, CXXC4, EME2, CDK5, MDC1, CD38, IGFBP4, ATM, CFAP298, MIR3651, LIPN, IL2RB, LOC100505795, LOC642236, EIF3C, CEP19, NEK4,
MGAT1, CERT1, CWF19L1, CDC42SE2, ARHGAP18, L3HYPDH, DCTN1, LAMP3, CD74, CAPN10, CSTPP1, HAX1, FAM86EP, ANKRD13D, MS4A6A, EMC7, CUL2, MIR4784, IFITM2, MIR4645, CCDC90B, DDX12P, ARHGAP17, GLOD4, P2RX4,
MIR663B, CCDC144CP, EIF2S2, MIR1914, CPPED1, MTG1, ATAD2, GRWD1, ELOF1, ANKRD13A, LSM10, LOC100506990, MRPL57, APOBEC3D, LOC653513, HSD17B14, DNAJB11, COG3, CENPS, ARHGEF5, PDCL3, POLR2J4, NR3C1, DEF6, MSL2,
GID4, DNM1P41, MIR3667HG, PLEC, MCUB, HSD17B7P2, CEACAM6, DDX42, CTBS, GBE1, HSPE1-MOB4, GATC, TEDC1, MIR1184-2, CELSR3, FKBP15, PLEKHM3, ARID1A, COX7A2, GLRX5, LOC728554, LOC648987, NOL10, KIF22, LOC100289561,
LLPH, IMPA1, MYO3B, ANKRD13C-DT, HSH2D, LINC00273, ERN1, MIR3687-1, NCF2, CLEC2D, GTSE1, METTL25, CAMLG, CD274, MYO1G, MIR623, GSTA4, IL7, NOMO2, ACTR3, CLTC, EIF2B4, NKAPP1, ARHGEF12, PBX2,
LOC652276, ANKRD20A1, H4C14, GPKOW, CANX, MED6, PCDH1, PALD1, MRPL45, VPS35L, APOA1, KIF21B, ERCC6L2, CCL4L2, NR2F1, MIR425, INO80E, MAPK8IP3, HGFAC, BLZF1, ISY1-RAB43, FAM86DP, ANKMY2, FBXO33, TSPOAP1,
INTS10, COA1, NOMO3, MYH6, HPSE2, AQP7P1, NME7, HLA-E, ITGAL, CASP7, CYCS, COL1A1, CD55, LOC283194, PCYT1A, POLR3B, ARHGEF35, CTC1, AKIRIN1, ANKRD53, DNTTIP2, IQCH, MIR3202-2, DCLRE1A, CHEK2,
NSUN5P1, CYP4V2, DNASE1L3, CEP170, ANXA1, MED18, H2AC21, ARHGAP11A, BABAM2, MIR146A, CDS2, POFUT3, H2AC14, COQ8B, EED, DDIT4, FBXL17, PMS2P5, DUSP19, MBLAC2, DDX5, HSPD1, CRTC2, CCDC163, FBXL19-AS1,
APOL2, PLEKHA8P1, UQCC6, CYB561A3, CDC16, MIR7-3HG, GPHN, KLRD1, ETV6, FNTB, ADARB2, POM121L4P, COMMD3, H2AC16, DAPK3, EIF3B, PLEKHA1, LINC01816, LOC284837, TMEM277P, HIGD2A, OR4F29, CCDC142, LOC145783, KRR1,
EPSTI1, AP4E1, EBI3, LOC100294362, MGME1, H3C14, LPXN, GTF2IP1, OTUB2, CD28, CFP, FAM86B1, CHMP3, CAAP1, CD5L, BOLA1, NUBPL, HYCC2, PCK2, GPBP1L1, BCAS4, LONP2, NEDD8-MDP1, CTAGE4, LIMD1,
ANGPTL6, COXFA4L2, MCOLN2, BYSL, CBX3, CATSPERD, DDX21, OSGEP, CTH, KLHL18, NIPSNAP1, AQR, CCDC107, ODR4, MPDU1, PEX11B, EXD2, NOC4L, VPS26C, MIR4462, HAVCR2, H2AC15, PARP2, GPR18, POLDIP3,
DSTYK, LOC389247, H2AC20, H2BC14, MIR3190, H2AC18, NDUFS7, EPM2AIP1, KIAA0825, PCGF2, CDK11B, C4orf46, MIR4505, MYL12A, GOSR2, EMC3, GNG2, B3GNT7, GTF2IRD2, H2BC10, GNS, INTS5, LOC100499194, LIAS, CD164,
DHX33, COX16, MTRNR2L1, LOC91450, MIR19A, CEP63, METAP1, ATF7, GTF2H2, MST1P2, FOXD2, LNPEP, BLNK, CWC25, IL12RB1, OGA, TMEM131L, IL21R, GTF3C3, LINC02909, MAN2C1, MPLKIP, C11ORF48, NME1-NME2, DHX8,
KMT2C, AMD1, LEO1, LOC389906, DSCR9, IPO4, FOXH1, ADD1, DNAJC11, GUSBP9, LOC100268168, DCAF10, POLR3G, PUDP, FUCA2, CLDN12, CCDC88C, FSCN1, DENND4B, ABCE1, EIF2A, CRLF2, EIF3D, HTR5A, GGNBP2,
MZT2A, ELL3, FBXO45, CCL3, PDXDC2P, GTF2H2B, DTX4, GLS, GYS1, MNT, FAM227B, HERC2P9, EIF4E, PIH1D2, RIMOC1, ALG10, HNF1B, N4BP1, DHRS13, LOC645513, CTTNBP2NL, AARS2, LZIC, AP3S1, ACY3,
FCRL5, FAM76B, AP5Z1, F8A2, GTF3C5, EMG1, LSG1, ATAD3B, FAM184A, MRPS15, FEM1A, LINC00265, HNRNPH3, FDXACB1, MIR20A, KIF9, CPSF1, MIR3177, CUEDC2, PARP12, HMGN4, ABCC10, DOK2, ID2, GUSBP3,
BIRC2, CDC123, TIMM29, LIN52, PDPR, BRWD1-AS1, MIR4659B, ACKR3, LINC00114, PBLD, CYTOR, HERC2P2, CCR6, ITGB7, CRYBG1, LOC440300, PNN, KDM2A, HSPA1L, AP3M2, NUP107, CCDC134, COMMD10, MTRNR2L10, PARP9,
N4BP2, BBS10, LOC152225, NSMCE2, GNRHR2, MIR4738, DAPP1, NPAS4, IFI6, FAM225A, FAS, MPC2, ARL17A, LOC442132, HEXA-AS1, GCNT1, LOC100630918, DPP9, DPP8, DNM1P46, HMGXB3, MIR365A, NEK6, COMMD9, CHP1,
CTAG1A, NIF3L1, COA6, MAML2, DNASE2, GUCD1, COXFA4, PHIP, ELMO1, MEMO1, MRPL39, MIR4687, MDH2, LOC100507250, ATP5ME, DDX39B, MDH1, ELF1, GHRL, MUC1, MAK, LOC100507600, LNP1, AHCYL1, GABPB1,
FZD1, AGBL5, IRF2BP2, IFT38, DDI2, MIR17HG, APOC4, FAM90A25P, VIRMA, C17orf75, DHX58

Gene set: IRF4_GM12878_hg19_2
